SEM1 (Homo sapiens): relations recorded in MSigDB transcription factor motif sets

SEM1 has its expression controlled by AR; HSF1; HSF2; MAZ; NR3C1; PDX1; PITX2.